Term: adrenal gland cancer cell
Species: Homo sapiens
Database: TISSUES (Jensen lab), knowledge channel; confidence from 1 to 5
Description: Adrenal gland cancers are rare cancers occuring in the endocrine tissue of the adrenals. They are characterized by overproduction of adrenal gland hormones.
Identifier: BTO:0000592
Aspect: BrendaTissueOBO

Genes annotated directly: confidence 4, UniProtKB-RC (4):
AS3MT, CCDC90B, CIAPIN1, NIT2
